Organism: Xenopus laevis
Source: Xenbase phenotype annotations

Genes whose perturbation gives this phenotype (6):
- kmt5c.S (lysine (K)-specific methyltransferase 5C S homeolog): morpholino injection PMID:37116939
- kmt5b.L (lysine methyltransferase 5B L homeolog): morpholino injection PMID:37116939
- dhfr.L (dihydrofolate reductase L homeolog): morpholino injection PMID:26144049
- kmt5c.L (lysine (K)-specific methyltransferase 5C L homeolog): morpholino injection PMID:37116939
- kmt5b.S (lysine methyltransferase 5B S homeolog): morpholino injection PMID:37116939
- kmt2d.L (lysine methyltransferase 2D L homeolog): morpholino injection PMID:31813957

Phenotype: abnormal histone methylation
Abnormal histone methylation.
Identifier: XPO:0131716
